Charcot-Marie-Tooth disease type 2B1
Danio rerio, Alliance of Genome Resources disease annotations

A Charcot-Marie-Tooth disease type 2 that has material basis in homozygous mutation in the lamin A/C gene (LMNA) on chromosome 1q22.

Identifier: DOID:0110156
Synonyms: autosomal recessive axonal CMT4C1; autosomal recessive Charcot-Marie-Tooth disease type 2B1; Charcot-Marie-Tooth disease, axonal, autosomal recessive, B1; CHARCOT-MARIE-TOOTH DISEASE, AXONAL, AUTOSOMAL RECESSIVE, TYPE 2B1; Charcot-Marie-Tooth disease, axonal, Type 2B1; Charcot-Marie-Tooth disease, neuronal, Type 2B1
Parent terms: is a Charcot-Marie-Tooth disease type 2; is a autosomal recessive disease; is a Laminopathies
Evidence codes: IEA electronic annotation

Associated genes (1):
- lmna (lamin A): implicated via orthology, IEA based on LMNA (Hsa), Lmna (Mmu)
